toremifene
Homo sapiens, Probes & Drugs

Targets (8):
- GP: biochemical pActivity 4.8; cellular pActivity 6.0
- LMNA (lamin A/C): biochemical pActivity 4.7
- SHBG (sex hormone binding globulin): inhibitor
- ESR2 (estrogen receptor 2): modulator; drug target
- SKA: biochemical pActivity 4.95
- REP: biochemical pActivity 5.45
- HTR6 (5-hydroxytryptamine receptor 6): cellular pActivity 5.38
- ESR1 (estrogen receptor 1): modulator
